SAC1
Saccharomyces cerevisiae, Enrichr library PPI Hub Proteins

Set type: proteins that physically interact with the named protein or belong to its complex
Resource: http://amp.pharm.mssm.edu/X2K

Genes (136):
- ERG3 (C-5 sterol desaturase)
- GAA1 (GPI-anchor transamidase subunit GAA1)
- SOP4 (Sop4p)
- GPI8 (GPI-anchor transamidase)
- LAC1 (sphingosine N-acyltransferase LAC1)
- GOT1 (Got1p)
- RPL30 (60S ribosomal protein eL30 RPL30)
- SSA2 (Hsp70 family chaperone SSA2)
- WBP1 (dolichyl-diphosphooligosaccharide-protein glycotransferase)
- NAS2 (Nas2p)
- EMC5 (Emc5p)
- GUP1 (O-acyltransferase)
- SIS2 (phosphopantothenoylcysteine decarboxylase complex subunit SIS2)
- RPS17B (40S ribosomal protein eS17 RPS17B)
- VRG4 (GDP-mannose transporter)
- CTR2 (low-affinity Cu transporter)
- SWP1 (dolichyl-diphosphooligosaccharide-protein glycotransferase)
- DAL5 (allantoate permease)
- SSA1 (Hsp70 family ATPase SSA1)
- GTT1 (bifunctional glutathione transferase/peroxidase)
- PMP2 (proteolipid ATPase)
- RPS1B (40S ribosomal protein eS1 RPS1B)
- RPL7A (60S ribosomal protein uL30 RPL7A)
- SPF1 (ion-transporting P-type ATPase SPF1)
- SSA3 (Hsp70 family ATPase SSA3)
- GAS1 (1,3-beta-glucanosyltransferase GAS1)
- STE24 (zinc metalloprotease)
- YPC1 (phytoceramidase)
- OLE1 (stearoyl-CoA 9-desaturase)
- HSP60 (chaperone ATPase HSP60)
- PER33 (Per33p)
- PKR1 (Pkr1p)
- PHO84 (phosphate transporter PHO84)
- IST2 (Ist2p)
- RPL24A (60S ribosomal protein eL24 RPL24A)
- ERV25 (Erv25p)
- PIS1 (CDP-diacylglycerol--inositol 3-phosphatidyltransferase)
- ECM10 (Hsp70 family ATPase ECM10)
- ERV29 (protein ERV29)
- USA1 (Usa1p)
- SEC7 (Arf family guanine nucleotide exchange factor SEC7)
- SPC1 (signal peptidase complex subunit SPC1)
- HHF1 (histone H4)
- SSC1 (Hsp70 family ATPase SSC1)
- SSB1 (Hsp70 family ATPase SSB1)
- QDR2 (cation transporter)
- RPL8A (60S ribosomal protein eL8 RPL8A)
- VMA2 (H(+)-transporting V1 sector ATPase subunit B)
- ERG24 (delta(14)-sterol reductase)
- CAB3 (phosphopantothenoylcysteine decarboxylase complex subunit CAB3)
- ERG5 (C-22 sterol desaturase)
- ORM2 (sphingolipid homeostasis protein ORM2)
- OST6 (dolichyl-diphosphooligosaccharide--protein glycotransferase)
- ERG4 (delta(24(24(1)))-sterol reductase)
- ERP4 (Erp4p)
- OSH7 (oxysterol-binding protein related protein OSH7)
- CAN1 (arginine permease CAN1)
- SAC1 (phosphatidylinositol-3-phosphatase SAC1)
- HSC82 (Hsp90 family chaperone HSC82)
- PMP3 (Pmp3p)
- CHO1 (CDP-diacylglycerol-serine O-phosphatidyltransferase)
- ERG1 (squalene monooxygenase)
- GNP1 (glutamine permease GNP1)
- RPL20A (60S ribosomal protein eL20 RPL20A)
- CCW12 (Ccw12p)
- OST1 (dolichyl-diphosphooligosaccharide--protein glycotransferase subunit OST1)
- HSP78 (chaperone ATPase HSP78)
- ERG11 (sterol 14-demethylase)
- TEF1 (translation elongation factor EF-1 alpha)
- ILM1 (Ilm1p)
- COS1 (Cos1p)
- VHS3 (phosphopantothenoylcysteine decarboxylase complex subunit VHS3)
- RVB1 (RuvB family ATP-dependent DNA helicase pontin)
- ALG6 (dolichyl-P-Glc:Man(9)GlcNAc(2)-PP-dolichol alpha-1,3-glucosyltransferase)
- PHS1 (enoyl-CoA hydratase PHS1)
- ERP5 (Erp5p)
- OSH6 (oxysterol-binding protein OSH6)
- AGP1 (amino acid transporter AGP1)
- GAP1 (amino acid permease GAP1)
- YDC1 (alkaline dihydroceramidase)
- PLM2 (Plm2p)
- SAM35 (SAM complex subunit SAM35)
- YDJ1 (type I HSP40 co-chaperone YDJ1)
- OSH3 (oxysterol-binding protein related protein OSH3)
- SEY1 (dynamin-like GTPase SEY1)
- NCP1 (NADPH--hemoprotein reductase)
- ORM1 (sphingolipid homeostasis protein ORM1)
- FUI1 (uridine permease)
- EHT1 (medium-chain fatty acid ethyl ester synthase/esterase)
- KAP104 (Kap104p)
- SUR2 (sphingosine hydroxylase)
- PMR1 (Ca(2+)/Mn(2+)-transporting P-type ATPase PMR1)
- CBR1 (cytochrome-b5 reductase)
- OSH2 (oxysterol-binding protein related protein OSH2)
- SHR3 (Shr3p)
- PHO86 (Pho86p)
- ERP2 (Erp2p)
- CSG2 (mannosylinositol phosphorylceramide synthase regulatory subunit)
- SEC63 (protein-transporting protein SEC63)
- ERG25 (methylsterol monooxygenase)
- ATG27 (Atg27p)
- ELO1 (fatty acid elongase ELO1)
- SSH1 (Ssh1p)
- POM33 (nucleoporin POM33)
- ERV41 (Erv41p)
- CPT1 (diacylglycerol cholinephosphotransferase)
- VMA21 (Vma21p)
- EPT1 (bifunctional diacylglycerol cholinephosphotransferase/ethanolaminephosphotransferase)
- DFG5 (putative mannan endo-1,6-alpha-mannosidase)
- SPC2 (signal peptidase complex subunit SPC2)
- SEC61 (translocon subunit SEC61)
- YVH1 (tyrosine protein phosphatase YVH1)
- FKS1 (1,3-beta-D-glucan synthase)
- RPL28 (60S ribosomal protein uL15 RPL28)
- ERP3 (Erp3p)
- MCD4 (mannose-ethanolamine phosphotransferase MCD4)
- RPL4A (60S ribosomal protein uL4 RPL4A)
- SAM3 (bifunctional polyamine/amino acid permease SAM3)
- TPO4 (Tpo4p)
- ERG26 (sterol-4-alpha-carboxylate 3-dehydrogenase (decarboxylating))
- COS4 (Cos4p)
- UBP1 (ubiquitin-specific protease UBP1)
- EMC2 (Emc2p)
- SND3 (Snd3p)
- SSQ1 (Hsp70 family ATPase SSQ1)
- SCS7 (fatty acid alpha-hydroxylase)
- RTN1 (Rtn1p)
- SLC1 (1-acylglycerol-3-phosphate O-acyltransferase SLC1)
- ROT1 (Rot1p)
- YOP1 (Yop1p)
- CHO2 (phosphatidylethanolamine N-methyltransferase)
- ESBP6 (Esbp6p)
- MSC7 (meiotic recombination directing protein)
- ERP1 (Erp1p)
- ERG27 (3-keto-steroid reductase)
- LPP1 (phosphatidate phosphatase LPP1)
